Organism: Mus musculus
Source: miEAA, GO Annotations indirect mature

microRNAs (55):
mmu-miR-467f, mmu-miR-3097-5p, mmu-miR-669c-3p, mmu-miR-201-5p, mmu-miR-466d-5p, mmu-miR-15a-5p, mmu-miR-124-3p, mmu-miR-466i-5p, mmu-miR-29a-3p, mmu-miR-3470a, mmu-miR-466p-5p, mmu-miR-3110-5p, mmu-miR-182-5p, mmu-miR-674-5p, mmu-miR-34b-5p, mmu-miR-466i-3p, mmu-miR-149-5p, mmu-miR-466b-3p, mmu-miR-27a-3p, mmu-miR-466k, mmu-miR-125b-2-3p, mmu-miR-31-5p, mmu-miR-466l-5p, mmu-miR-150-5p, mmu-miR-466a-5p,
mmu-miR-466e-5p, mmu-miR-466f-3p, mmu-miR-1198-5p, mmu-miR-5627-5p, mmu-miR-425-5p, mmu-miR-466o-3p, mmu-miR-3065-5p, mmu-miR-203-3p, mmu-miR-1b-5p, mmu-miR-143-3p, mmu-miR-5125, mmu-miR-1955-3p, mmu-miR-466c-3p, mmu-miR-511-3p, mmu-miR-1187, mmu-miR-224-5p, mmu-miR-7017-5p, mmu-miR-466m-3p, mmu-miR-466q, mmu-miR-329-3p, mmu-miR-301b-3p, mmu-miR-323-5p, mmu-miR-3102-5p, mmu-miR-3473d, mmu-miR-125a-5p,
mmu-miR-362-3p, mmu-let-7e-5p, mmu-miR-489-3p, mmu-miR-3572-3p, mmu-miR-466p-3p

microRNA set: positive regulation of NLRP3 inflammasome complex assembly (GO:1900227)
